Gene list: PMC7825356-8844261.f3.docx-128-ZNF326 ZNF326
Species: Homo sapiens
Database: Enrichr library Rummagene transcription factors
Study: PMC7825356
Set type: gene sets mined from supplementary tables of open-access papers
Resource: https://rummagene.com/

Genes (53):
- SETSIP (SET like protein)
- EPHX4 (epoxide hydrolase 4)
- DBT (dihydrolipoamide branched chain transacylase E2)
- ARHGAP29 (Rho GTPase activating protein 29)
- RNPC3 (RNA binding region (RNP1, RRM) containing 3)
- FRRS1 (ferric chelate reductase 1)
- F3 (coagulation factor III, tissue factor)
- GLMN (glomulin)
- EXTL2 (exostosin like glycosyltransferase 2)
- ABCD3 (ATP binding cassette subfamily D member 3)
- TGFBR3 (transforming growth factor beta receptor 3)
- ABCA4 (ATP binding cassette subfamily A member 4)
- DPYD (dihydropyrimidine dehydrogenase)
- LRRC39 (leucine rich repeat containing 39)
- EVI5 (ecotropic viral integration site 5)
- AMY1C (amylase alpha 1C)
- TRMT13 (tRNA methyltransferase 13)
- ZNF644 (zinc finger protein 644)
- SNX7 (sorting nexin 7)
- NTNG1 (netrin G1)
- PTBP2 (polypyrimidine tract binding protein 2)
- RPAP2 (RNA polymerase II associated protein 2)
- TMED5 (transmembrane p24 trafficking protein 5)
- BCAR3 (BCAR3 adaptor protein, NSP family member)
- SLC35A3 (solute carrier family 35 member A3)
- CNN3 (calponin 3)
- OLFM3 (olfactomedin 3)
- PALMD (palmdelphin)
- AMY1A (amylase alpha 1A)
- AGL (amylo-alpha-1,6-glucosidase and 4-alpha-glucanotransferase)
- MTF2 (metal response element binding transcription factor 2)
- PLPPR4 (phospholipid phosphatase related 4)
- SASS6 (SAS-6 centriolar assembly protein)
- DPH5 (diphthamide biosynthesis 5)
- HENMT1 (HEN methyltransferase 1)
- SLC30A7 (solute carrier family 30 member 7)
- DIPK1A (divergent protein kinase domain 1A)
- BARHL2 (BarH like homeobox 2)
- BTBD8 (BTB domain containing 8)
- PLPPR5 (phospholipid phosphatase related 5)
- CDC14A (cell division cycle 14A)
- AMY2A (amylase alpha 2A)
- SLC71A1 (solute carrier family 71 member 1)
- VCAM1 (vascular cell adhesion molecule 1)
- GFI1 (growth factor independent 1 transcriptional repressor)
- BRDT (bromodomain testis associated)
- AMY1B (amylase alpha 1B)
- TLCD4 (TLC domain containing 4)
- PRMT6 (protein arginine methyltransferase 6)
- SET (SET nuclear proto-oncogene)
- EEIG2 (EEIG family member 2)
- AMY2B (amylase alpha 2B)
- VAV3 (vav guanine nucleotide exchange factor 3)
